# Splat_354, allen brain

Organism: Homo sapiens
Source: Human Reference Atlas ASCT+B tables
Organ: allen brain
References: Siletti, Kimberly et al. 2022. "Transcriptomic diversity of cell types across the adult human brain." bioRxiv. https://doi.org/10.1101/2022.10.12.511898; https://doi.org/10.1101/2022.10.12.511898

Gene markers (3):
RP11-66G15.1 TCF7L2 LHX1

Located in: brain
